F-actin capping protein complex
Candida tropicalis MYA-3404, Gene Ontology annotations

A heterodimer consisting of alpha and beta subunits that binds to and caps the barbed ends of actin filaments, thereby regulating the polymerization of actin monomers but not severing actin filaments.

Identifier: GO:0008290
Parent terms: is a protein-containing complex; part of actin cytoskeleton
Aspect: cellular component
Evidence codes: IEA electronic annotation

Genes annotated directly (2):
- CTRG_00235 (F-actin-capping protein subunit beta): part of, IEA
- CTRG_00965 (uncharacterized protein): part of, IEA
